TECR
Homo sapiens, miEAA, miRTarBase mature

microRNAs (3):
hsa-miR-615-3p, hsa-miR-744-5p, hsa-miR-193b-3p
